Organism: Canis lupus familiaris
Source: Gene Ontology annotations
Aspect: biological process
Evidence codes: IEA electronic annotation

Genes annotated directly (3):
- A0A8I3PSZ3: involved in, IEA
- YARS1: involved in, IEA
- YARS2: involved in, IEA

GO term: tyrosyl-tRNA aminoacylation
The process of coupling tyrosine to tyrosyl-tRNA, catalyzed by tyrosyl-tRNA synthetase. The tyrosyl-tRNA synthetase is a class-I synthetase. The activated amino acid is transferred to the 2'-OH group of a tyrosine-accetping tRNA. The 2'-O-aminoacyl-tRNA will ultimately migrate to the 3' position via transesterification.
Identifier: GO:0006437
Parent terms: is a tRNA aminoacylation for protein translation
Child terms with annotated genes: mitochondrial tyrosyl-tRNA aminoacylation (1)
